Organism: Mus musculus
Source: singleCellBase
Tissue: Sperm

Markers, PMID 32726616 (4):
Tnp1 Tnp2 Prm2 Prm1

Cell type: Cluster0, Sperm
Papers: PHF7 Modulates BRDT Stability and Histone-to-Protamine Exchange during Spermiogenesis
